Organism: Homo sapiens
Source: miEAA, miRTarBase mature

microRNAs (7):
- hsa-miR-299-5p
- hsa-miR-539-3p
- hsa-miR-382-5p
- hsa-miR-381-3p
- hsa-miR-485-3p
- hsa-miR-376c-3p
- hsa-miR-493-5p

microRNA set: MTRNR2L2
